# axonal transport variant

Organism: Caenorhabditis elegans
Source: WormBase phenotype annotations

Any variation in the directed movement of organelles or molecules along microtubules in nerve cell axons.

Genes whose perturbation gives this phenotype (3):
- arl-8 (ADP-ribosylation factor-like protein 8B): (allele) WBPaper00050216; (RNAi) WBPaper00036664
- ebp-3 (EB1 C-terminal domain-containing protein): (allele) WBPaper00065999
- unc-104 (Kinesin-like protein unc-104): (allele) WBPaper00039901

Identifier: WBPhenotype:0001922
Synonyms: axon transport variant
Parent terms: is a neuron physiology phenotype
